Disease: nephronophthisis 20
Species: Homo sapiens
Database: GenCC gene-disease validity submissions
Identifier: MONDO:0014997

Genes (1):
- MAPKBP1 (mitogen-activated protein kinase binding protein 1): definitive (autosomal recessive, ClinGen) PMID:28089251 PMID:32505465; strong (autosomal recessive, Labcorp Genetics (formerly Invitae)) PMID:28089251; strong (autosomal recessive, PanelApp Australia) PMID:28089251 PMID:32055034
